antigen transcytosis by M cells in mucosal-associated lymphoid tissue
Homo sapiens, Gene Ontology annotations

The process of antigen transcytosis carried out by M cells in the mucosal-associated lymphoid tissue (MALT). Transcytosis is the process of the directed movement of endocytosed material through the cell and its exocytosis from the plasma membrane at the opposite side. M cells are specialized epithelia cells with a microfold structure that are adept at moving antigens from the gut lumen to antigen presenting cells in the MALT.

Identifier: GO:0002412
Synonyms: antigen transcytosis by M cells in MALT; antigen transport by M cells in MALT; antigen transport by M cells in mucosal-associated lymphoid tissue
Parent terms: is a transcytosis; part of antigen sampling by M cells in mucosal-associated lymphoid tissue
Aspect: biological process
Evidence codes: ISS sequence or structural similarity

Genes annotated directly (1):
- GP2 (glycoprotein 2): acts upstream of or within, ISS
